# axonal fasciculation (GO:0007413)

Organism: Caenorhabditis elegans
Source: WormEnrichr library GO Biological Process AutoRIF Predicted zscore
Set type: genes predicted for the term from their co-expression with genes already linked to it

Genes (200):
unc-44, syg-2, ncam-1, cutl-26, dep-1, nphp-1, frm-3, F07A5.4, lin-11, gldi-9, igcm-1, lin-17, cest-17, B0393.5, ttyh-1, swip-10, T19C4.1, unc-14, dex-1, rig-1, F11D5.1, dma-1, zoo-1, slo-1, cdh-9,
syd-2, F53B3.3, atgp-1, unc-79, sad-1, mig-39, egl-44, rsf-1, tag-278, tbc-7, daf-19, gly-6, rhgf-1, F52B10.3, unc-36, hlb-1, ZK287.1, atf-2, lim-8, rga-2, ceh-22, Y47G6A.32, ldb-1, nab-1, ddr-1,
ceh-6, col-76, tns-1, T28D6.4, hbl-1, F43B10.1, klc-2, W03G11.4, max-1, unc-115, unc-3, ttx-1, C11E4.6, bbs-9, F42C5.9, snf-1, wdr-62, madd-4, Y73F8A.5, unc-70, che-2, Y43F8C.3, Y64G10A.7, set-19, sma-9,
ptp-1, B0198.3, fmil-1, F26E4.3, madd-2, F10E7.9, pag-3, jph-1, bbs-8, ast-1, F32D1.3, stn-2, K09F5.6, exc-7, osm-12, tln-1, unc-86, chts-1, aat-3, egl-30, inx-12, zchc-1A, agr-1, vab-3, ctbp-1,
F32B5.7, C14A11.2, lim-4, bbs-2, C44H9.7, clc-6, egl-19, unc-83, apa-2, F25F8.1, rig-3, K10D3.4, F14B4.1, syd-1, ephx-1, bug-1, fmi-1, unc-2, Y9C2UA.1, sup-37, unc-53, zag-1, C29H12.6, F47G4.4, plx-2,
unc-24, cdh-1, F54E4.3, mks-3, shn-1, dyf-1, ceh-31, lim-7, magi-1, zfh-2, crb-1, Y39G10AR.11, clc-8, lrch-1, che-3, F28E10.1, hum-4, cutl-28, toca-1, unc-73, egl-46, F14B8.5, osg-1, cdh-3, ajm-1,
unc-18, F38B6.6, F13E9.11, eri-12, dys-1, rpm-1, F10G8.8, unc-5, nlr-1, nep-16, rrc-1, H11E01.3, frm-2, sax-3, mapk-15, cpna-5, jnk-1, fln-2, jmjd-3.1, ptp-3, dlg-1, ifa-3, igcm-2, C03A3.1, mig-10,
W01C8.5, exc-5, aex-3, K02E10.4, twf-2, dip-2, syd-9, nrx-1, jac-1, ikb-1, prmn-1, syg-1, gogo-1, lin-59, R03H10.2, rig-5, bam-2, lntl-1, cutl-24, lad-2, zig-8, spc-1, cfi-1, egl-38, ddr-2
